# nuclear speck

Organism: Canis lupus familiaris
Source: Gene Ontology annotations
Aspect: cellular component
Evidence codes: IBA biological aspect of ancestor; IEA electronic annotation; ISS sequence or structural similarity

A discrete extra-nucleolar subnuclear domain, 20-50 in number, in which splicing factors are seen to be localized by immunofluorescence microscopy.

Genes annotated directly (10):
- FTO (FTO alpha-ketoglutarate dependent dioxygenase): located in, IEA; ISS
- SRY (sex determining region Y): located in, ISS; IEA
- INPPL1 (inositol polyphosphate phosphatase like 1): located in, ISS; IEA
- IQCH (IQ motif containing H): is active in, IEA
- SRP54 (signal recognition particle 54): located in, ISS; IEA
- SAP30BP (SAP30 binding protein): is active in, IEA
- BCL2L2 (BCL2 like 2): located in, ISS
- CCNL2 (cyclin L2): is active in, IEA | located in, IEA
- SF3B1 (splicing factor 3b subunit 1): is active in, IEA | located in, IEA
- SRSF3 (serine and arginine rich splicing factor 3): is active in, IBA; IEA | located in, IEA

Genes annotated directly: located in, IEA (261):
A0A8I3N806, A0A8I3NCQ9, A0A8I3NZ01, ABITRAM, ACIN1, ADAMTS4, AFF2, AP5Z1, API5, ARL6IP4, ASCC1, ASCC3, ATOH8, BASP1, BCAS2, BCLAF1, BMP2K, BRD2, C12orf57, CACTIN, CALML6, CASC3, CBLL1, CCNL1, CDC25C,
CDC5L, CDK12, CDK13, CDYL, CHD5, CIRSR, CNOT7, COP1, CPSF6, CRNKL1, CRY2, CSNK1A1, CTR9, CWC22, CWC25, CYGB, DACH1, DAZAP2, DDX17, DDX39A, DDX39B, DDX42, DDX46, DDX5, DENND1B,
DGKQ, DHX15, DHX36, DUSP11, DYRK1A, DZIP1, EAPP, EFTUD2, EHMT2, EIF4A3, EP400, EPAS1, ETAA1, EXO5, EXOSC7, FAM107A, FAM76B, FANCG, FBXL4, FEV, FOXO4, GCAT, GCNT1, GLI2, GLI3,
GLIS2, GPATCH2, GSC, GTF2H4, H1-4, H2AX, HABP4, HDAC4, HECTD1, HEXIM2, HIF1A, HNRNPU, HOXA6, HSBP1, HSF4, HSPB6, IK, IL15, IL16, ILRUN, ISY1, ITPKC, KAT6A, KAZN, KIF22,
KLF15, KMT2E, LIMK1, LMNA, LOC119876134, LUC7L2, LUC7L3, MAML1, MAML2, MAML3, MBD1, MBD4, METTL3, MRTFB, MSL1, MSX2, MTREX, NDC80, NFATC4, NFKBIZ, NOC3L, NONO, NR1H4, NR2F6, NR3C1,
NR4A2, NRDE2, NSRP1, NUGGC, NXF1, OGG1, OIP5, PATL1, PHF7, PIAS1, PIAS2, PIAS3, PIN1, PIP5K1A, PLAG1, PLCB1, PLRG1, PNN, POLI, POU4F2, PPIG, PPIH, PPP1CC, PPP1R16B, PPP4R3B,
PQBP1, PRKAA1, PRKAA2, PRKACA, PRKN, PRPF18, PRPF31, PRPF4, PRPF40A, PRPF40B, PRPF6, PRPF8, PSKH1, PSME4, PSPC1, RAD18, RADX, RBBP6, RBM10, RBM11, RBM15, RBM15B, RBM25, RBM27, RBM39,
RBM8A, RCHY1, RING1, RNF34, RNPS1, RREB1, RSBN1L, RSRC1, RUVBL1, SAP18, SARNP, SART1, SART3, SCAPER, SCNM1, SDCBP2, SDE2, SETD1A, SETD1B, SF3A1, SF3B2, SFMBT2, SFPQ, SGK1, SGO1,
SLU7, SMC6, SMNDC1, SMU1, SNRNP40, SNRNP70, SNRPB, SNRPN, SON, SOX14, SOX15, SOX21, SOX3, SPOP, SPRTN, SREK1, SRPK2, SRRM1, SRSF1, SRSF11, SRSF2, SRSF4, SRSF6, SUMO1, TCF12,
TCF15, TCIM, TENM1, TERT, TFIP11, THAP7, THOC1, THOC3, THOC6, THOC7, THRAP3, TIMM50, TKT, TMEM179B, TOE1, TRIM69, TRIP12, U2AF1, UBASH3A, UNC45A, USH1G, USP36, VIRMA, VPS72, WBP4,
WRN, WT1, WTAP, YLPM1, ZBTB16, ZBTB18, ZC3H13, ZC3H14, ZNF106, ZNF217, ZNF830

Genes annotated directly: is active in, IBA | located in, IEA (17):
- A0A8I3Q5X1
- A0A8I3RTJ5
- AKAP17A (A-kinase anchoring protein 17A)
- ALKBH5 (alkB homolog 5, RNA demethylase)
- CHTOP (chromatin target of PRMT1)
- FAM76A (family with sequence similarity 76 member A)
- FYTTD1 (forty-two-three domain containing 1)
- PNISR (PNN interacting serine and arginine rich protein)
- POLDIP3 (DNA polymerase delta interacting protein 3)
- PPP1R8 (protein phosphatase 1 regulatory subunit 8)
- RBM14 (RNA binding motif protein 14)
- RMI2 (RecQ mediated genome instability 2)
- SRSF10 (serine and arginine rich splicing factor 10)
- SRSF5 (serine and arginine rich splicing factor 5)
- TOPORS (TOP1 binding arginine/serine rich protein, E3 ubiquitin ligase)
- TUT1 (terminal uridylyl transferase 1, U6 snRNA-specific)
- U2AF2 (U2 small nuclear RNA auxiliary factor 2)

Genes annotated directly: is active in, IBA (4):
A0A8I3Q5U1, RBM4B, SRSF7, SRSF9

Identifier: GO:0016607
Synonyms: nuclear speckle; nuclear speckles; splicing speckle
Parent terms: is a nuclear ribonucleoprotein granule
